Disease: ABCD syndrome
Species: Mus musculus
Database: Alliance of Genome Resources disease annotations
Description: A syndrome that is characterized by albinism, black lock, cell migration disorder of the neurocytes of the gut and sensorineural deafness and has material basis in a mutation in the endothelin B receptor gene (EDNRB).
Identifier: DOID:0050600
Synonyms: ABCDS; albinism, black lock, cell migration disorder of the neurocytes of the gut, and deafness
Parent terms: is a autosomal recessive disease; is a Waardenburg syndrome
Evidence codes: IEA electronic annotation

Associated genes (1):
- Ednrb (endothelin receptor type B): implicated via orthology, IEA based on EDNRB (Hsa)
